GO term: phosphatidic acid binding
Species: Caenorhabditis elegans
Database: Gene Ontology annotations
Description: Binding to phosphatidic acid, any of a class of glycerol phosphate in which both the remaining hydroxyl groups of the glycerol moiety are esterified with fatty acids.
Identifier: GO:0070300
Synonyms: phosphatidate binding
Parent terms: is a phospholipid binding; is a anion binding
Aspect: molecular function
Evidence codes: IBA biological aspect of ancestor; IDA direct assay

Genes annotated directly (2):
- ipla-1 (Intracellular phospholipase A1): enables, IDA PMID:23007400
- unc-132 (NadR/Ttd14 AAA domain-containing protein): enables, IBA
